Organism: Homo sapiens
Source: miEAA, GO Annotations indirect mature

microRNAs (417):
hsa-miR-548s hsa-miR-3666 hsa-miR-548ag hsa-miR-640 hsa-miR-3919 hsa-miR-523-5p hsa-miR-7151-3p hsa-miR-583 hsa-miR-3183 hsa-miR-6510-3p hsa-miR-6794-3p hsa-miR-501-5p hsa-miR-93-5p hsa-miR-3665 hsa-miR-506-3p hsa-miR-650 hsa-miR-548e-3p hsa-miR-4667-3p hsa-miR-4639-5p hsa-miR-519c-5p hsa-miR-3684 hsa-miR-520a-3p hsa-miR-122b-3p hsa-miR-631 hsa-miR-1305
hsa-miR-3193 hsa-miR-4649-3p hsa-miR-146a-5p hsa-miR-505-5p hsa-miR-635 hsa-miR-449b-3p hsa-miR-4662a-3p hsa-miR-7158-3p hsa-miR-4693-5p hsa-miR-1183 hsa-miR-411-5p hsa-miR-5690 hsa-miR-196b-5p hsa-miR-4638-5p hsa-miR-3606-3p hsa-miR-6795-5p hsa-miR-205-3p hsa-miR-486-3p hsa-miR-520f-3p hsa-miR-1915-3p hsa-miR-3976 hsa-miR-618 hsa-miR-6893-5p hsa-miR-493-3p hsa-miR-20a-5p
hsa-miR-1276 hsa-miR-520b-3p hsa-miR-4430 hsa-miR-4671-3p hsa-miR-1303 hsa-miR-4524a-3p hsa-miR-3680-3p hsa-let-7b-5p hsa-miR-6511b-5p hsa-miR-1266-3p hsa-miR-302e hsa-miR-7107-5p hsa-miR-21-3p hsa-miR-155-5p hsa-miR-378a-5p hsa-miR-4279 hsa-miR-1827 hsa-miR-6841-3p hsa-miR-450b-5p hsa-miR-651-3p hsa-miR-6887-5p hsa-miR-6083 hsa-miR-6890-5p hsa-miR-4688 hsa-miR-6808-5p
hsa-miR-651-5p hsa-miR-6882-5p hsa-miR-23a-3p hsa-miR-29a-3p hsa-miR-4716-5p hsa-miR-301a-3p hsa-miR-4729 hsa-miR-302d-3p hsa-miR-4525 hsa-miR-6790-3p hsa-miR-129-5p hsa-miR-4280 hsa-miR-502-5p hsa-miR-6721-5p hsa-miR-6511a-5p hsa-miR-548az-3p hsa-miR-203b-3p hsa-miR-4696 hsa-miR-625-5p hsa-miR-6871-3p hsa-miR-7111-5p hsa-miR-5011-5p hsa-miR-8485 hsa-miR-6890-3p hsa-miR-4453
hsa-miR-130a-3p hsa-miR-4538 hsa-miR-128-3p hsa-miR-4737 hsa-miR-374a-5p hsa-miR-142-5p hsa-miR-3166 hsa-miR-6799-3p hsa-miR-30d-5p hsa-miR-3664-5p hsa-miR-3662 hsa-miR-150-5p hsa-miR-302a-3p hsa-miR-5693 hsa-miR-4695-5p hsa-miR-18b-5p hsa-miR-539-5p hsa-miR-600 hsa-miR-1247-3p hsa-miR-1468-3p hsa-miR-4781-3p hsa-miR-3155b hsa-miR-557 hsa-miR-6129 hsa-miR-1-3p
hsa-miR-4763-3p hsa-miR-3160-3p hsa-miR-4755-3p hsa-miR-302c-3p hsa-miR-619-3p hsa-miR-2392 hsa-miR-380-3p hsa-miR-4756-5p hsa-miR-8082 hsa-miR-1265 hsa-miR-664b-3p hsa-miR-6832-5p hsa-miR-4282 hsa-miR-372-3p hsa-miR-19a-3p hsa-miR-6073 hsa-miR-3065-3p hsa-miR-1306-5p hsa-miR-18a-5p hsa-miR-1307-3p hsa-miR-6127 hsa-miR-6729-5p hsa-miR-4435 hsa-miR-6720-3p hsa-miR-4257
hsa-miR-484 hsa-miR-218-5p hsa-miR-615-3p hsa-miR-6873-5p hsa-miR-2115-5p hsa-miR-20b-5p hsa-miR-98-5p hsa-miR-3135b hsa-miR-548g-5p hsa-miR-130b-3p hsa-miR-3148 hsa-miR-3120-5p hsa-miR-1258 hsa-miR-6785-5p hsa-miR-548ar-3p hsa-miR-125a-3p hsa-miR-4254 hsa-miR-30b-5p hsa-miR-153-5p hsa-miR-519a-3p hsa-miR-215-5p hsa-miR-6756-3p hsa-miR-615-5p hsa-miR-142-3p hsa-let-7c-3p
hsa-miR-6080 hsa-miR-664a-3p hsa-miR-588 hsa-miR-8063 hsa-miR-4790-5p hsa-miR-6501-5p hsa-miR-4311 hsa-miR-3176 hsa-miR-6086 hsa-miR-340-5p hsa-miR-30e-5p hsa-miR-5010-5p hsa-miR-24-3p hsa-miR-6764-5p hsa-miR-492 hsa-miR-1304-3p hsa-miR-193b-5p hsa-miR-140-5p hsa-miR-1910-3p hsa-miR-3678-3p hsa-let-7a-5p hsa-miR-5009-3p hsa-miR-4537 hsa-miR-6730-5p hsa-miR-17-5p
hsa-miR-3155a hsa-miR-6867-5p hsa-miR-3612 hsa-miR-520d-3p hsa-miR-1275 hsa-miR-548ba hsa-miR-519c-3p hsa-miR-4728-5p hsa-miR-4534 hsa-miR-124-3p hsa-miR-520c-3p hsa-miR-3121-3p hsa-miR-3672 hsa-miR-764 hsa-miR-520c-5p hsa-miR-4485-3p hsa-let-7f-5p hsa-miR-665 hsa-miR-7162-5p hsa-miR-4772-3p hsa-miR-6888-3p hsa-miR-196a-5p hsa-miR-586 hsa-miR-579-3p hsa-miR-4722-5p
hsa-miR-4670-3p hsa-miR-504-3p hsa-miR-6849-3p hsa-miR-8055 hsa-miR-373-3p hsa-miR-1277-5p hsa-miR-629-3p hsa-miR-20b-3p hsa-miR-4659b-3p hsa-miR-3187-3p hsa-miR-520g-5p hsa-miR-382-5p hsa-miR-1234-3p hsa-miR-382-3p hsa-miR-4777-5p hsa-miR-197-3p hsa-miR-383-5p hsa-miR-5698 hsa-miR-4522 hsa-miR-4639-3p hsa-miR-4760-3p hsa-miR-6133 hsa-miR-518f-5p hsa-miR-653-5p hsa-miR-516b-3p
hsa-miR-223-3p hsa-miR-145-5p hsa-miR-4649-5p hsa-miR-511-3p hsa-miR-518d-5p hsa-miR-26b-5p hsa-miR-4771 hsa-miR-548a-3p hsa-miR-136-5p hsa-miR-495-5p hsa-miR-519d-3p hsa-miR-302f hsa-miR-519a-5p hsa-miR-6838-3p hsa-miR-744-5p hsa-miR-4700-3p hsa-miR-455-3p hsa-miR-7704 hsa-miR-125a-5p hsa-miR-4736 hsa-miR-337-5p hsa-miR-450a-5p hsa-miR-526a-5p hsa-miR-6741-3p hsa-miR-595
hsa-miR-648 hsa-miR-6811-5p hsa-miR-5186 hsa-miR-548aj-5p hsa-miR-4726-3p hsa-miR-6516-5p hsa-miR-342-3p hsa-miR-6499-3p hsa-miR-6840-3p hsa-miR-4495 hsa-miR-513a-3p hsa-miR-4723-3p hsa-miR-3123 hsa-miR-5590-3p hsa-miR-513a-5p hsa-miR-3661 hsa-miR-500b-3p hsa-miR-4701-5p hsa-miR-483-5p hsa-miR-7977 hsa-miR-379-3p hsa-miR-1251-3p hsa-miR-519b-3p hsa-miR-5696 hsa-miR-7111-3p
hsa-miR-1207-5p hsa-miR-6825-5p hsa-miR-149-3p hsa-miR-190a-3p hsa-miR-652-3p hsa-miR-6769b-3p hsa-miR-4447 hsa-miR-607 hsa-miR-377-5p hsa-miR-193a-3p hsa-miR-940 hsa-miR-193b-3p hsa-miR-4295 hsa-miR-4723-5p hsa-miR-186-5p hsa-miR-500a-5p hsa-miR-636 hsa-miR-655-5p hsa-miR-6759-3p hsa-miR-548f-3p hsa-miR-6870-5p hsa-miR-3714 hsa-miR-3173-5p hsa-miR-4510 hsa-miR-370-3p
hsa-miR-6821-3p hsa-miR-548ai hsa-miR-34a-5p hsa-miR-3652 hsa-miR-513c-3p hsa-miR-34b-3p hsa-miR-381-5p hsa-miR-6883-5p hsa-miR-7150 hsa-miR-3934-5p hsa-miR-3910 hsa-miR-6774-5p hsa-miR-30c-5p hsa-miR-548c-3p hsa-miR-6130 hsa-miR-143-5p hsa-miR-6820-5p hsa-miR-92a-2-5p hsa-miR-3679-3p hsa-miR-4284 hsa-miR-1267 hsa-miR-31-3p hsa-miR-1915-5p hsa-miR-106b-5p hsa-miR-603
hsa-miR-5582-3p hsa-miR-367-5p hsa-miR-548x-5p hsa-miR-570-5p hsa-miR-203a-3p hsa-miR-3190-5p hsa-miR-6874-5p hsa-miR-4633-3p hsa-miR-605-5p hsa-miR-548aw hsa-miR-6893-3p hsa-miR-6743-5p hsa-miR-3127-3p hsa-miR-4797-5p hsa-miR-5007-5p hsa-miR-660-5p hsa-miR-155-3p hsa-miR-4659a-3p hsa-miR-192-5p hsa-miR-4472 hsa-miR-522-5p hsa-miR-5589-3p hsa-miR-410-3p hsa-miR-26a-5p hsa-miR-6826-3p
hsa-miR-301b-3p hsa-miR-4735-3p hsa-miR-3163 hsa-miR-454-3p hsa-miR-4665-5p hsa-miR-3922-3p hsa-miR-19b-3p hsa-miR-519d-5p hsa-miR-4423-5p hsa-miR-1273h-3p hsa-miR-1324 hsa-miR-4668-5p hsa-miR-1228-5p hsa-miR-4739 hsa-miR-1321 hsa-miR-296-3p hsa-miR-1250-3p hsa-miR-3924 hsa-miR-660-3p hsa-miR-122b-5p hsa-miR-6722-5p hsa-miR-516a-3p hsa-miR-30a-5p hsa-miR-4446-5p hsa-miR-6500-5p
hsa-miR-122-5p hsa-miR-520e-3p hsa-miR-335-5p hsa-miR-219b-3p hsa-miR-374a-3p hsa-miR-411-3p hsa-miR-744-3p hsa-miR-507 hsa-miR-302b-3p hsa-miR-548f-5p hsa-miR-518e-5p hsa-miR-519b-5p hsa-miR-6807-5p hsa-miR-2467-3p hsa-miR-498-5p hsa-miR-6864-3p hsa-miR-4698

microRNA set: cellular response to interferon-beta (GO:0035458)
